Kinase: CSF1R (colony stimulating factor 1 receptor)
Organism: Homo sapiens
Source: KEA3, prePPI library
Content: binding partners predicted by PrePPI

Interacting proteins (226):
PTPRJ, PAN2, GRK2, FLNA, ZAP70, TIE1, PRKD1, FGFR1, ABI3, STAT1, GRK3, CDK5, THOC5, LIMK1, HSP90AA1, CLNK, YWHAE, NTRK3, PRKCD, FGFR2, CSNK2A3, DOCK2, HSP90AB1, MKNK1, JAK1,
ERBB4, RPS6KA1, SRC, EPHB3, EPHA7, STAP2, AKT1, KDM6B, EPHB4, GRK5, SH2B2, SRMS, CBL, MAPK1, CBLC, MAP3K11, PKM, JAK2, FGR, ABL2, EPHA5, LMTK3, EPHB6, PRKCA, CD8A,
STAT5B, CD3E, MAPK3, LILRB1, FGF7, RYK, SOCS7, SH3TC1, PTK2, TRIB3, EPHA10, NTRK1, PIK3R2, TNK2, ROR1, ROS1, LCK, MAP3K20, PRKACA, FLT4, ROR2, SOCS1, INPP5D, SHC1, FASLG,
TEK, GRB2, MST1R, PAK1, SOS1, DOK2, NCK2, GSK3A, IGF1R, KDR, LCP2, CDK4, SHD, PTK6, PDGFRB, ILK, ARAF, MERTK, HLA-DPA1, CSK, FGFR4, ERBB2, GRAP2, FLT3, RIPK3,
RPS6KA4, ANKK1, GRB10, CSNK2A1, PIK3R1, LILRB4, AXL, EPHA1, CD4, SOCS5, EPHA4, APP, LRRK2, ABL1, EGFR, FYN, HAVCR2, STAT3, FLT1, IL34, IRAK1, LRRK1, LY86, SOCS3, MAP3K3,
ITK, FES, LTK, GRB7, STAT5A, MAPKAPK2, ARRB2, BMPR2, MAP3K10, HCK, PTPRT, BRAF, VEGFC, STAP1, MUSK, LAIR1, ERBB3, PHKG2, PIK3R3, VSIR, ALK, PTK2B, EPHA2, YES1, EPHA8,
NRP1, PRKCB, LMTK1, PDPK1, MAP4K1, PAK2, BMX, MATK, PRKCQ, SMAD3, PTPN1, KAZALD1, CDK2, INSRR, ITGA5, DDR1, MET, VCAM1, EPHB1, SOCS2, DOK1, ATM, ITGA4, FYB1, GSK3B,
BTK, DAB2, TP53, RIPK1, PRKCZ, ITGB2, INPPL1, MAP3K5, SLA, HFE, JAK3, DDR2, PLS3, CCL2, RET, MINK1, ADRB2, SGK1, TRIM28, GRB14, EPHA3, SYK, NCK1, PTPRF, BLK,
FER, CAMK1, INSR, EPHB2, ELAVL1, MAP3K4, TYK2, LYN, FGFR3, SORBS1, FN1, CSF1R, TEC, HCLS1, PDGFRA, CSF1, ITGAV, IRAK3, KIT, CDK6, BCAR1, MLKL, RASA1, CTNNB1, NCF1,
NTRK2
